Organism: Homo sapiens
Source: TFLink, small- and large-scale evidence

Targets (161):
H2AC20, SRPRB, ESPN, CARS2, TPI1, COXFA4L3, KCNC1, RNF148, NUBP2, DEUP1, HUNK, RPS15, SLC9A1, CSNK1D, B3GAT2, PTP4A1, HECTD2, LHFPL2, COX11, FOS, ZCWPW1, SLC25A6, SRSF2, PROSER1, SPSB3,
DBNDD1, IQGAP1, ACTG1, HAS3, KDM6A, FAM131B, ZCCHC2, FAM78A, KLF6, WIPI2, VIM, NSFL1C, ATOX1, MYLIP, MAN1C1, CEP95, PPP1R26, TMEM139, GIPC1, H2BC11, VAV3, TRIM27, NUP62, AJUBA, CLCN7,
PRPSAP2, INSL3, LIG4, BAMBI, H2AC7, ABL2, DNLZ, FNDC3B, MCL1, OSTF1, CPSF6, ANKRD17, SERPINI2, PGAP6, EIF4A2, TCF3, DPY19L1, PPP1R15A, WTAP, ARPC5L, TRAK2, PRCD, HSP90AA1, TPRN, ROR2,
PTBP1, CTNNB1, PSME4, RFWD3, ADAD1, IL4I1, CD248, NMD3, H3C1, NCOA1, CHD7, CCP110, PXMP2, MFSD11, TLE3, H2BC17, HNRNPH1, AKAP7, ANKMY1, H1-4, SUMO2, CXCL12, SOHLH2, KLF13, FBXO34,
NLRC5, ING1, LRRC8D, PHF3, GSE1, H3-3A, H2BC21, FAHD1, TICAM2, IPPK, ATF5, MAP4K3, GPR137, H2BC4, UBC, H2BC12, STKLD1, DNAAF11, PRDX1, ADARB1, RAD17, ADGRL1, BOLA1, NHLRC3, DAGLA,
IGF2BP3, DDX19B, XBP1, RPL35, RMI2, SCAMP4, HNRNPAB, DUSP28, ZNF124, CST6, POLE, MEPCE, HIRA, RPL3, ICMT, ANXA5, RIPOR1, ZPBP2, NMRK1, GTPBP1, ACTB, RPS2, TP53BP2, DDX5, TUBB6,
CDC25C, PRKD3, SON, VSNL1, ABHD13, TENT4B, MDGA1, WNT2B, HIPK1, MRPL40, ATF3

Transcription factor: RBM15 (RNA binding motif protein 15)
